Organism: Homo sapiens
Source: miEAA, miRTarBase mature

microRNAs (14):
- hsa-miR-32-3p
- hsa-miR-99b-3p
- hsa-miR-493-5p
- hsa-let-7g-3p
- hsa-miR-16-5p
- hsa-miR-183-3p
- hsa-miR-425-5p
- hsa-let-7a-2-3p
- hsa-miR-5701
- hsa-miR-423-3p
- hsa-miR-378a-3p
- hsa-let-7c-3p
- hsa-miR-4717-3p
- hsa-miR-4452

microRNA set: USMG5
